Organism: Homo sapiens
Source: Harmonizome dataset HMDB Metabolites of Enzymes
Set type: metabolite
Association: protein-metabolite associations by manual literature curation
Measurement: association by literature curation

Genes (34):
CETP, DGAT1, LIPG, APOA5, MOGAT3, CPT2, APOA1, LIPC, CEL, PNPLA3, CES1, APOE, APOA4, CPT1B, LIPA, PNPLA4, PLB1, LIPF, MOGAT2, LPL, LIPE, APOB, MTTP, PNLIPRP2, MOGAT1,
APOC3, CPT1A, PNLIP, MGLL, SLC27A1, CD36, P4HB, PNLIPRP1, DGAT2

Gene set: TG(18:1(11Z)/18:1(11Z)/18:1(11Z))
Link: http://www.hmdb.ca/metabolites/HMDB49261
